Organism: Danio rerio
Source: Alliance of Genome Resources disease annotations
Evidence codes: IEA electronic annotation

Associated genes (3):
- dpyda: implicated via orthology, IEA based on DPYD (Hsa)
- dpydb: implicated via orthology, IEA based on DPYD (Hsa)
- xrcc1 (X-ray repair complementing 1): implicated via orthology, IEA based on XRCC1 (Hsa)

Disease: dihydropyrimidine dehydrogenase deficiency
A purine-pyrimidine metabolic disorder that is an autosomal recessive metabolic disorder in which there is absent or significantly decreased activity of dihydropyrimidine dehydrogenase, an enzyme involved in the metabolism of uracil and thymine.
Identifier: DOID:14218
Synonyms: dihydropyrimidine dehydrogenase deficiencies; dihydropyrimidinuria; Dihydropyrimidinurias; dihydrouracil dehydrogenase deficiency; DPD Deficiencies; DPD Deficiency
Parent terms: is a purine-pyrimidine metabolic disorder
